sucrose alpha-glucosidase activity
Candida tropicalis MYA-3404, Gene Ontology annotations

Catalysis of the reaction: sucrose + H2O = alpha-D-glucose + beta-D-fructose.

Identifier: GO:0004575
Synonyms: sucrose alpha-D-glucohydrolase activity
Parent terms: is a beta-fructofuranosidase activity; is a alpha-glucosidase activity
Aspect: molecular function
Evidence codes: IEA electronic annotation

Genes annotated directly (1):
- MAL2 (oligo-1,6-glucosidase IMA1): enables, IEA
